Disease: long COVID
Species: Xenopus tropicalis
Database: Alliance of Genome Resources disease annotations
Description: A Coronavirus infectious disease that is characterized by long-term persistent and fluctuating symptoms, in individuals with COVID-19, persisting beyond three to four weeks, including the loss of the ability to smell and taste, breathlessness, fatigue, difficulty in breathing, difficulty concentrating, memory loss, confusion, headache, heart palpitations, chest pain, pain with deep breaths, dizziness, and tachycardia.
Identifier: DOID:0080848
Synonyms: chronic COVID-19; LONG COVID-19; PASC; post-acute sequelae of SARS-CoV-2 infection; POST-COVID-19 DISORDER; post-COVID syndrome
Parent terms: is a Coronavirus infectious disease
Evidence codes: IEA electronic annotation

Associated genes (1):
- ace2 (angiotensin converting enzyme 2): implicated via orthology, IEA based on ACE2 (Hsa)
